Organism: Mus musculus
Source: Alliance of Genome Resources disease annotations
Evidence codes: IEA electronic annotation

Associated genes (1):
- Naglu (alpha-N-acetylglucosaminidase (Sanfilippo disease IIIB)): implicated via orthology, IEA based on NAGLU (Hsa)

Disease: Charcot-Marie-Tooth disease axonal type 2V
A Charcot-Marie-Tooth disease type 2 that has material basis in heterozygous mutation in the NAGLU gene on chromosome 17q21.
Identifier: DOID:0110178
Synonyms: autosomal dominant Charcot-Marie-Tooth disease type 2V; CHARCOT-MARIE-TOOTH DISEASE, AXONAL, AUTOSOMAL DOMINANT, TYPE 2V; Charcot-Marie-Tooth disease type 2V; Charcot-Marie-Tooth neuropathy, type 2V; CMT2V
Parent terms: is a Charcot-Marie-Tooth disease type 2; is a autosomal dominant disease
